# alpha-methylacyl-CoA racemase deficiency

Organism: Danio rerio
Source: Alliance of Genome Resources disease annotations
Evidence codes: IEA electronic annotation

A peroxisomal disease that is characterized by retinitis pigmentosa resulting in progressive visual failure, learning difficulties, a peripheral neuropathy, and hypogonadism and that has material basis in homozygous mutation in the AMACR gene on chromosome 5p13.2-q11.1.

Associated genes (1):
- amacr (alpha-methylacyl-CoA racemase): implicated via orthology, IEA based on AMACR (Hsa), Amacr (Mmu)

Identifier: DOID:0060602
Synonyms: AMACRD; AMACR Deficiency
Parent terms: is a lipid metabolism disorder; is a nervous system disease; is a peroxisomal disease
